# myosin filament (GO:0032982)

Organism: Mus musculus
Source: miEAA, GO Annotations indirect mature

microRNAs (18):
- mmu-miR-124-3p
- mmu-miR-141-3p
- mmu-miR-199a-5p
- mmu-miR-19b-3p
- mmu-miR-1a-3p
- mmu-miR-200a-3p
- mmu-miR-223-3p
- mmu-miR-24-3p
- mmu-miR-301b-3p
- mmu-miR-30e-5p
- mmu-miR-324-3p
- mmu-miR-340-5p
- mmu-miR-3473c
- mmu-miR-3473d
- mmu-miR-668-3p
- mmu-miR-674-5p
- mmu-miR-692
- mmu-miR-9-5p
